Gene list: ALL-SIL
Species: Homo sapiens
Database: Harmonizome dataset Sanger Dependency Map Cancer Cell Line Proteomics
Description: cell line derived from T-Lymphoblastic Leukemia Tumour (Cell Model Passports, SIDM00994)
Link: https://cellmodelpassports.sanger.ac.uk/passports/SIDM00994
Set type: cell line
Association: gene-cell line associations by differential expression of genes across cell lines
Measurement: protein expression by mass spectrometry

Higher abundance (99):
ABL1, ABRACL, ACOT7, ADA, ADH5, ALYREF, ARPIN, ASF1A, CARHSP1, CCAR2, CCDC7, CD300E, CDK2, CDK6, CHRAC1, COPD2, CSK, DCK, DDX39A, DGKA, DRAP1, DUT, EVL, FKBP5, FNBP1,
GINS3, GINS4, GNE, GPRASP2, GRB2, HCFC1, HDHD2, HEATR3, HMGB2, ITGAL, KCNH1, KRT9, LAMA1, LIG1, LOC100507393, LSM4, LSM6, MAF1, MCM10, MCM2, MCM3, MCM4, MCM5, MCM6, MCM7,
MCMBP, MMRN1, MSI2, NELFB, NHERF1, NIBAN2, NOSIP, NUDT1, NUDT21, OSGEP, PARP4, PCNA, PM20D2, PPIH, PREP, PSMB8, PTP4A1, PTP4A2, RAP1GDS1, RBBP4, RFC1, RFC5, RNASEH2A, RNASEH2C, SAMD1,
SIVA1, SLC6A16, SRP14, SSNA1, STMN1, TK1, TLE3, TRIM65, UBE2I, UBE2L6, UBL5, UGP2, UHRF1, URM1, USP28, USP7, VWA5A, WDR82, WRN, WTAP, ZC3H4, ZC3HAV1L, ZNF22, ZNF706

Lower abundance (99):
- A2M (alpha-2-macroglobulin)
- ACAD10 (acyl-CoA dehydrogenase family member 10)
- ACSF3 (acyl-CoA synthetase family member 3)
- ARSB (arylsulfatase B)
- ATP2C1 (ATPase secretory pathway Ca2+ transporting 1)
- AUP1 (AUP1 lipid droplet regulating VLDL assembly factor)
- B4GALT5 (beta-1,4-galactosyltransferase 5)
- BASP1 (brain abundant membrane attached signal protein 1)
- BCKDK (branched chain keto acid dehydrogenase kinase)
- CALCOCO1 (calcium binding and coiled-coil domain 1)
- CHP1 (calcineurin like EF-hand protein 1)
- CNPY4 (canopy FGF signaling regulator 4)
- CORO2A (coronin 2A)
- CTTN (cortactin)
- DARS2 (aspartyl-tRNA synthetase 2, mitochondrial)
- DENND6A (DENN domain containing 6A)
- DHCR24 (24-dehydrocholesterol reductase)
- DHRS7 (dehydrogenase/reductase 7)
- DIP2A (DIP2 acetate--CoA ligase A)
- DLGAP4 (DLG associated protein 4)
- ECI1 (enoyl-CoA delta isomerase 1)
- EMC3 (ER membrane protein complex subunit 3)
- FAM3A (FAM3 metabolism regulating signaling molecule A)
- FAR1 (fatty acyl-CoA reductase 1)
- FASTKD2 (FASTK mitochondrial RNA regulator 2)
- GADD45GIP1 (GADD45G interacting protein 1)
- GYG1 (glycogenin 1)
- LIMA1 (LIM domain and actin binding 1)
- LMNA (lamin A/C)
- LOC105371745
- LOC105373961
- LRRC27 (leucine rich repeat containing 27)
- MAGED1 (MAGE family member D1)
- MALSU1 (mitochondrial assembly of ribosomal large subunit 1)
- MANBAL (mannosidase beta like)
- MCAT (malonyl-CoA-acyl carrier protein transacylase)
- MCEE (methylmalonyl-CoA epimerase)
- MIA3 (MIA SH3 domain ER export factor 3)
- MICALL1 (MICAL like 1)
- MOCS1 (molybdenum cofactor synthesis 1)
- MRPL13 (mitochondrial ribosomal protein L13)
- MRPL14 (mitochondrial ribosomal protein L14)
- MRPL15 (mitochondrial ribosomal protein L15)
- MRPL17 (mitochondrial ribosomal protein L17)
- MRPL18 (mitochondrial ribosomal protein L18)
- MRPL19 (mitochondrial ribosomal protein L19)
- MRPL2 (mitochondrial ribosomal protein L2)
- MRPL23 (mitochondrial ribosomal protein L23)
- MRPL27 (mitochondrial ribosomal protein L27)
- MRPL28 (mitochondrial ribosomal protein L28)
- MRPL37 (mitochondrial ribosomal protein L37)
- MRPL4 (mitochondrial ribosomal protein L4)
- MRPL41 (mitochondrial ribosomal protein L41)
- MRPL43 (mitochondrial ribosomal protein L43)
- MRPL44 (mitochondrial ribosomal protein L44)
- MRPL45 (mitochondrial ribosomal protein L45)
- MRPL47 (mitochondrial ribosomal protein L47)
- MRPL48 (mitochondrial ribosomal protein L48)
- MRPL50 (mitochondrial ribosomal protein L50)
- MRPS18A (mitochondrial ribosomal protein S18A)
- MSL3B (MSL complex subunit 3B)
- MTFR1 (mitochondrial fission regulator 1)
- NDUFA10 (NADH:ubiquinone oxidoreductase subunit A10)
- NDUFA12 (NADH:ubiquinone oxidoreductase subunit A12)
- NDUFAF7 (NADH:ubiquinone oxidoreductase complex assembly factor 7)
- NDUFB1 (NADH:ubiquinone oxidoreductase subunit B1)
- NDUFB8 (NADH:ubiquinone oxidoreductase subunit B8)
- NDUFS1 (NADH:ubiquinone oxidoreductase core subunit S1)
- NDUFS5 (NADH:ubiquinone oxidoreductase subunit S5)
- NDUFV1 (NADH:ubiquinone oxidoreductase core subunit V1)
- NDUFV2 (NADH:ubiquinone oxidoreductase core subunit V2)
- NEU1 (neuraminidase 1)
- NFIC (nuclear factor I C)
- NOP53 (NOP53 ribosome biogenesis factor)
- NOTCH2 (notch receptor 2)
- NSUN4 (NOP2/Sun RNA methyltransferase 4)
- NUCB1 (nucleobindin 1)
- PCYOX1 (prenylcysteine oxidase 1)
- PCYOX1L (prenylcysteine oxidase 1 like)
- PDIA6 (protein disulfide isomerase family A member 6)
- PKLR (pyruvate kinase L/R)
- PLAG1 (PLAG1 zinc finger)
- PLOD3 (procollagen-lysine,2-oxoglutarate 5-dioxygenase 3)
- PSME4 (proteasome activator subunit 4)
- RAB24 (RAB24, member RAS oncogene family)
- RPS10P5 (ribosomal protein S10 pseudogene 5)
- RRP15 (ribosomal RNA processing 15 homolog)
- SAMM50 (SAMM50 sorting and assembly machinery component)
- SAR1B (secretion associated Ras related GTPase 1B)
- SGPL1 (sphingosine-1-phosphate lyase 1)
- SPARC (secreted protein acidic and cysteine rich)
- SRFBP1 (serum response factor binding protein 1)
- SVIL (supervillin)
- TACC2 (transforming acidic coiled-coil containing protein 2)
- TBC1D24 (TBC1 domain family member 24)
- TRIP11 (thyroid hormone receptor interactor 11)
- TSLIG1 (tRNA splicing ligase complex subunit 1)
- UBE2G2 (ubiquitin conjugating enzyme E2 G2)
- UTP20 (UTP20 small subunit processome component)
